Organism: Mus musculus (genes given as human orthologs)
Source: Harmonizome dataset MPO Gene-Phenotype Associations
Set type: phenotype
Association: gene-phenotype associations from phenotyping studies of knockout mice
Measurement: association by various assays depending on phenotype

Genes (14):
- ARL6 (ARF like GTPase 6)
- COL18A1 (collagen type XVIII alpha 1 chain)
- DLL3 (delta like canonical Notch ligand 3)
- DNAAF2 (dynein axonemal assembly factor 2)
- E2F5 (E2F transcription factor 5)
- FOXJ1 (forkhead box J1)
- HYDIN (HYDIN axonemal central pair apparatus protein)
- KIF19 (kinesin family member 19)
- NAPA (NSF attachment protein alpha)
- PFDN5 (prefoldin subunit 5)
- RFX4 (regulatory factor X4)
- RND3 (Rho family GTPase 3)
- TMEM67 (transmembrane protein 67)
- ULK4 (unc-51 like kinase 4)

Gene set: abnormal brain ependyma morphology
any structural anomaly of the cellular membrane that lines the brain ventricles (Mammalian Phenotype Ontology, MP_0010152)
Link: http://www.informatics.jax.org/searches/Phat.cgi?id=MP:0010152
